# ATXN7 human tf ARCHS4 coexpression

Organism: Homo sapiens
Source: Enrichr library ARCHS4 TFs Coexp
Set type: genes whose expression correlates most with the named gene across public RNA-seq samples
Resource: http://amp.pharm.mssm.edu/archs4

Genes (299):
SAMHD1 XRN1 JAML IRF1 SMARCA2 FGD3 MAP3K5 KLF2 SORL1 ADGRE5 OGT JAK3 CDC42SE1 CRYBG1 DGKA XPO6 RP11-206L10.2 APOL6 CYLD PER1 AOAH ARHGAP4 ELK4 NPIPB4 IL16
KDM2A PARP14 TRIM38 RUNX1 PNRC1 SMCHD1 MDN1 RBL2 HIVEP1 TLR1 FCGR2C SLFN5 AKAP13 NHSL2 KMT2D PRDM2 SLC12A6 MYCBP2 AP000347.2 FYB1 RCSD1 ARHGEF1 TMC8 SPG11 PSD4
HCLS1 KAT6A SF1 JAK2 CTB-133G6.1 TRANK1 JADE2 TRAPPC10 CYTIP BTN3A3 GAB2 SIDT1 FGL2 MED13 PTGER4 ANKRD44 CCDC69 ATG2B MARF1 RP11-686D22.10 MCL1 HIVEP2 CARD11 SMCR8 AKNA
GIT2 TET2 PIK3CD PARP8 RORA IRAK3 INPP5D SMAP2 ZAP70 PTPRJ MCTP2 DENND1C SNRK SEMA4D VPS13B KDM6B DOCK2 CTR9 RNF125 RICTOR FCN1 CD6 NFKBIZ ADCY7 LYST
DNAH1 NLRC5 ZBTB1 ARHGAP45 SYNE3 ARHGAP25 AC138517.4 GBP2 DOCK8 GOLGA5P1 DDX60L CSF2RB RAPGEF6 SRRM2 DICER1 MDM4 ITK HELZ SPATA13 IL10RA TCP11L2 LCP1 IL7R CTSS STK10
HELB KMT2C BTN3A1 ETS1 GPSM3 NFAT5 SH3BP2 RASAL3 NFATC2 CASP8 KLF3 SETX SUN2 LENG8 RBM26 NCKAP1L PREX1 ARHGAP26 RP5-1132H15.3 NPIPB5 DPYD RREB1 PIK3R1 TTC7A TAGAP
APBB1IP WNK1 CTD-2207O23.3 RP11-488L18.4 DEF6 CD247 HLA-E PIK3IP1 PHRF1 TRAF3IP3 DENND3 BCL11B LRCH4 TMEM71 FBRS ZZEF1 ASXL2 ALMS1 NLRC3 TMEM63A CLEC7A ATM RASSF2 KLF13 TMEM154
RARA ATP2A3 JAK1 BAZ2A RIPOR2 ZCCHC2 SP100 PTPRC CEP192 RESF1 FNBP4 PARVG NIPBL CHD2 RASSF3 ZNF23 PACS1 TLR6 GIMAP2 GTF2IP20 LRRC37A4P GVINP1 PHC3 SP110 NFATC3
ARHGAP9 PIK3R5 MED13L LRRK2 GIMAP8 ZNF217 GPRIN3 RASGRP2 PLCB2 LNPEP ATP11B ARHGAP30 PHF12 RP11-848G14.5 PLEKHM1P1 ZNF276 STK38 TCF7 ARAP2 ITSN2 ITGAL SPIN2A LRRFIP1 SSH2 BTG1
CD3E FAM153A AC093162.5 CREBBP TXNIP RNF213 WDR26 SETD1B PCNX1 NBEAL2 IL17RA MLLT6 KDM7A ZFC3H1 TLR4 RP11-274B21.1 UTRN HIPK1 P2RY13 EVI2B DOCK10 TCF20 MNDA CCDC88C RNF169
NLRP1 NR2C2 WIPF1 HERC1 RP11-274B21.2 CHD1 MAP3K1 E2F3P1 RASSF5 STK17B ELF1 TUT7 TLR8 AFF1 ERN1 FLI1 JUNB CD28 MPEG1 TEP1 EMB MXD1 THEMIS2 PCF11 MBNL1
UBN1 LCP2 CYTH1 RNF149 VPS13C NIBAN1 DDX17 EP300 TNFAIP3 SELPLG BLTP1 AC013264.1 USP15 FMNL1 CFLAR RBM33 DOCK11 SIRPD HECA SMG1 RNF166 ITGA4 PRKCH STK4
